Gene set: asymmetric stem cell division (GO:0098722)
Species: Caenorhabditis elegans
Database: WormEnrichr library GO Biological Process AutoRIF
Set type: genes linked to the term through PubMed papers that mention both

Genes (222):
zyg-1, bris-1, par-5, lin-22, spi-1, tbx-2, end-3, cav-2, cyk-4, tir-1, mes-4, hlh-14, let-526, src-1, ham-1, cki-1, rga-3, chs-1, mig-1, spe-5, dcn-1, rec-8, ttx-3, mex-5, ccr-4,
nhl-2, nsy-1, cye-1, rab-3, cls-3, slo-2, tcc-1, sfa-1, fozi-1, neg-1, gsk-3, csnk-1, ftt-2, vab-3, gpa-16, lgl-1, mdt-6, unc-53, let-754, nos-3, ceh-34, tofu-6, end-1, skr-1, air-1,
lin-32, pbrm-1, lin-18, lin-11, ref-2, lin-5, mes-1, spd-3, aspm-1, mec-4, lin-35, mec-10, dsh-2, pie-1, rab-5, inx-19, lrr-1, zif-1, spd-2, unc-86, ngn-1, nob-1, pig-1, lin-9, rol-6,
egl-44, div-1, cls-2, mop-25.2, lin-26, toe-2, apr-1, tcl-2, lin-17, bkip-1, par-3, ceh-10, smo-1, unc-116, spe-4, F46C5.9, ced-3, tlp-1, gpr-1, let-99, egl-20, rnt-1, cam-1, eff-1, cdk-2,
dyrb-1, skn-1, zen-4, gpr-2, rho-1, pod-1, oma-1, pop-1, unc-11, gpb-1, zyg-11, dlg-1, mig-5, ceh-22, lin-44, kin-1, egl-13, nmy-2, zip-3, egl-1, pod-2, goa-1, frk-1, unc-43, zyg-9,
dpy-23, nsy-4, mab-5, cnt-2, swsn-1, ani-1, egl-27, mcm-5, pkc-3, let-502, rsa-2, unc-130, lin-28, lin-39, cdk-1, let-19, egl-5, zyg-8, ppk-1, ceh-36, ooc-3, par-1, cmd-1, dli-1, unc-73,
xpo-1, let-711, lit-1, mec-3, ags-3, pos-1, egl-46, acl-8, mom-5, egl-19, acl-9, cfz-2, zhp-3, wrm-1, kin-19, mbk-2, mex-6, ipla-1, lin-12, par-6, lin-14, skr-2, spk-1, unc-2, cwn-1,
cyb-3, mom-2, bpl-1, cdh-3, mom-4, glp-1, lin-46, mei-1, vang-1, nhr-25, spd-5, bar-1, unc-62, mpk-1, plk-1, unc-40, spat-1, psa-3, zmp-1, ceh-20, skp-1, pal-1, chin-1, ric-8, rnf-1,
lin-3, swsn-4, cdc-42, sys-1, dpy-22, gpc-2, jamp-1, dnj-11, lin-37, pry-1, mex-1, bus-18, dyn-1, eya-1, cav-1, egl-18, glp-4, cul-2, rga-4, mrck-1, dnc-1, strd-1
